Organism: Rattus norvegicus
Source: Reactome, Enrichment Map gene sets
Note: members projected from human orthologs

Genes (2):
- Fto (FTO, alpha-ketoglutarate dependent dioxygenase)
- Alkbh5 (alkB homolog 5, RNA demethylase)

Pathway: DNA Damage Reversal
Identifier: 10186767
